viable (part 24 of 28)
Candida albicans SC5314, Candida Genome Database phenotype annotations

The ability to grow under standard growth conditions. For S. cerevisiae, this means that visible colonies are formed from single cells on complete glucose medium (YPD) plates at 30 deg C under normal atmospheric conditions.

Identifier: APO:0000113
Parent terms: is a essentiality
Child terms with annotated genes: viable (caspofungin) (8); viable (L-lysine) (1); viable (fluconazole) (1); viable (adenine) (1)
Aspect: observable

Genes whose perturbation gives this phenotype, continued:
- CAALFM_C700790WA: null, haploid, large-scale survey, synthetic complete medium (SDC), 30 deg PMID:30377286
- AAH1: null, haploid, large-scale survey, synthetic complete medium (SDC), 30 deg PMID:30377286; null, heterozygous diploid, large-scale survey PMID:17604452; null, homozygous diploid, systematic mutation set PMID:14663094
- C7_04220W_A: repressible, homozygous diploid, large-scale survey, under repressive conditions PMID:34764269
- GSY1: null, haploid, large-scale survey, synthetic complete medium (SDC), 30 deg PMID:30377286; null, homozygous diploid, classical genetics PMID:31671578
- SAP6: null, haploid, large-scale survey, synthetic complete medium (SDC), 30 deg PMID:30377286; null, homozygous diploid, classical genetics PMID:17652724; null, homozygous diploid, systematic mutation set PMID:20543849
- GLR1: null, homozygous diploid, classical genetics PMID:26039593; null, heterozygous diploid, large-scale survey PMID:17604452; null, haploid, large-scale survey, synthetic complete medium (SDC), 30 deg PMID:30377286
- CCP1: null, homozygous diploid, classical genetics PMID:29031807; null, haploid, large-scale survey, synthetic complete medium (SDC), 30 deg PMID:30377286
- HCA4: null, heterozygous diploid, large-scale survey PMID:17604452
- PFY1: null, homozygous diploid, classical genetics PMID:16607011; null, haploid, large-scale survey, synthetic complete medium (SDC), 30 deg PMID:30377286; repressible, heterozygous diploid, classical genetics PMID:16607011; 1 more
- SMD2: repressible, heterozygous diploid, large-scale survey PMID:38980041
- CDR2: null, homozygous diploid, classical genetics, no apparent phenotype PMID:9043118; repressible, homozygous diploid, large-scale survey, under repressive conditions PMID:34764269; null, heterozygous diploid, large-scale survey PMID:17604452
- NHP2: null, heterozygous diploid, large-scale survey PMID:17604452
- YME1: null, homozygous diploid, systematic mutation set PMID:14663094; null, heterozygous diploid, large-scale survey PMID:17604452
- SUN41: null, homozygous diploid, classical genetics PMID:17873081; null, homozygous diploid, classical genetics PMID:17905924; null, haploid, large-scale survey, synthetic complete medium (SDC), 30 deg PMID:30377286; 1 more
- CAALFM_C109060CA: null, haploid, large-scale survey, synthetic complete medium (SDC), 30 deg PMID:30377286; null, homozygous diploid, systematic mutation set
- CKS1: null, heterozygous diploid, large-scale survey PMID:17604452
- GRF10: null, haploid, large-scale survey, synthetic complete medium (SDC), 30 deg PMID:30377286; null, heterozygous diploid, large-scale survey PMID:17604452; null, homozygous diploid, classical genetics PMID:22253901
- CAALFM_C701610WA: null, haploid, large-scale survey, synthetic complete medium (SDC), 30 deg PMID:30377286
- CAALFM_C601590WA: null, haploid, large-scale survey, synthetic complete medium (SDC), 30 deg PMID:30377286; repressible, homozygous diploid, large-scale survey, under repressive conditions PMID:34764269
- CAALFM_CR04940WA: null, haploid, large-scale survey, synthetic complete medium (SDC), 30 deg PMID:30377286
- CAALFM_C206440CA: null, haploid, large-scale survey, synthetic complete medium (SDC), 30 deg PMID:30377286
- CAALFM_C209880CA: null, heterozygous diploid, large-scale survey PMID:17604452; null, haploid, large-scale survey, synthetic complete medium (SDC), 30 deg PMID:30377286
- SMF13: null, homozygous diploid, classical genetics PMID:37363924; null, haploid, large-scale survey, synthetic complete medium (SDC), 30 deg PMID:30377286; null, heterozygous diploid, large-scale survey PMID:17604452
- ALP1: null, homozygous diploid, classical genetics PMID:21414038; null, heterozygous diploid, large-scale survey PMID:17604452; null, haploid, large-scale survey, synthetic complete medium (SDC), 30 deg PMID:30377286
- GCN1: null, haploid, large-scale survey, synthetic complete medium (SDC), 30 deg PMID:30377286; null, homozygous diploid, systematic mutation set
- CAALFM_C301950CA: null, haploid, large-scale survey, synthetic complete medium (SDC), 30 deg PMID:30377286
- GDA100: null, heterozygous diploid, large-scale survey PMID:17604452; null, haploid, large-scale survey, synthetic complete medium (SDC), 30 deg PMID:30377286
- CAALFM_C107660WA: null, heterozygous diploid, large-scale survey PMID:17604452
- CAALFM_C501000CA: null, haploid, large-scale survey, synthetic complete medium (SDC), 30 deg PMID:30377286
- CAALFM_C305330CA: null, haploid, large-scale survey, synthetic complete medium (SDC), 30 deg PMID:30377286; null, homozygous diploid, systematic mutation set PMID:14663094
- CAALFM_C114310WA: null, haploid, large-scale survey, synthetic complete medium (SDC), 30 deg PMID:30377286; null, heterozygous diploid, large-scale survey PMID:17604452
- CAALFM_C206200CA: null, haploid, large-scale survey, synthetic complete medium (SDC), 30 deg PMID:30377286; null, heterozygous diploid, large-scale survey PMID:17604452
- CSH3 (Csh3p): null, heterozygous diploid, large-scale survey PMID:17604452; null, homozygous diploid, classical genetics PMID:14756779; null, haploid, large-scale survey, synthetic complete medium (SDC), 30 deg PMID:30377286; 1 more
- CAALFM_C209620WA: null, haploid, large-scale survey, synthetic complete medium (SDC), 30 deg PMID:30377286; null, homozygous diploid, systematic mutation set PMID:20543849
- CAALFM_C704000WA: null, haploid, large-scale survey, synthetic complete medium (SDC), 30 deg PMID:30377286
- CGR1: null, heterozygous diploid, large-scale survey PMID:17604452; null, haploid, large-scale survey, synthetic complete medium (SDC), 30 deg PMID:30377286
- CAALFM_C200700WA: null, heterozygous diploid, large-scale survey PMID:17604452; repressible, homozygous diploid, large-scale survey, under repressive conditions PMID:34764269
- CAALFM_C401780CA: null, haploid, large-scale survey, synthetic complete medium (SDC), 30 deg PMID:30377286; repressible, homozygous diploid, large-scale survey, under repressive conditions PMID:34764269
- AUR1: null, heterozygous diploid, large-scale survey PMID:17604452
- CAALFM_C102030CA: null, haploid, large-scale survey, synthetic complete medium (SDC), 30 deg PMID:30377286
- ACH1: null, homozygous diploid, classical genetics PMID:18689527; null, homozygous diploid, systematic mutation set PMID:14663094; null, haploid, large-scale survey, synthetic complete medium (SDC), 30 deg PMID:30377286
- INT1: null, heterozygous diploid, classical genetics PMID:11694587; null, homozygous diploid, classical genetics PMID:10847632; null, homozygous diploid, classical genetics PMID:11694587; 3 more
- CAALFM_C107160CA: null, haploid, large-scale survey, synthetic complete medium (SDC), 30 deg PMID:30377286
- CAALFM_C103960CA: null, homozygous diploid, systematic mutation set PMID:20543849; null, heterozygous diploid, large-scale survey PMID:17604452; null, haploid, large-scale survey, synthetic complete medium (SDC), 30 deg PMID:30377286
- MED14: null, heterozygous diploid, large-scale survey PMID:17604452
- PCL5: repressible, homozygous diploid, large-scale survey, under repressive conditions PMID:34764269; null, homozygous diploid, systematic mutation set PMID:20543849; null, homozygous diploid, classical genetics PMID:15701793
- CAALFM_CR06140WA: null, haploid, large-scale survey, synthetic complete medium (SDC), 30 deg PMID:30377286; null, homozygous diploid, classical genetics PMID:17873081
- CAALFM_C207620WA: null, haploid, large-scale survey, synthetic complete medium (SDC), 30 deg PMID:30377286
- CAALFM_C200270CA: null, haploid, large-scale survey, synthetic complete medium (SDC), 30 deg PMID:30377286
- CAALFM_C603280WA (uncharacterized protein): null, haploid, large-scale survey, synthetic complete medium (SDC), 30 deg PMID:30377286
- YHM2: null, haploid, large-scale survey, synthetic complete medium (SDC), 30 deg PMID:30377286; null, heterozygous diploid, large-scale survey PMID:17604452
- CAALFM_C603150CA: null, haploid, large-scale survey, synthetic complete medium (SDC), 30 deg PMID:30377286
- RCN2: null, haploid, large-scale survey, synthetic complete medium (SDC), 30 deg PMID:30377286
- CAALFM_C201630WA: null, haploid, large-scale survey, synthetic complete medium (SDC), 30 deg PMID:30377286
- PRM1: null, haploid, large-scale survey, synthetic complete medium (SDC), 30 deg PMID:30377286; null, homozygous diploid, systematic mutation set PMID:20543849; null, heterozygous diploid, large-scale survey PMID:17604452
- RPR2: null, heterozygous diploid, large-scale survey PMID:17604452
- MSH6: null, heterozygous diploid, large-scale survey PMID:17604452; null, haploid, large-scale survey, synthetic complete medium (SDC), 30 deg PMID:30377286
- CEK2: null, heterozygous diploid, large-scale survey PMID:17604452; null, haploid, large-scale survey, synthetic complete medium (SDC), 30 deg PMID:30377286; repressible, homozygous diploid, large-scale survey, under repressive conditions PMID:34764269; 3 more
- SRR1: repressible, homozygous diploid, large-scale survey, under repressive conditions PMID:34764269; null, homozygous diploid, classical genetics PMID:21841121; null, homozygous diploid, classical genetics PMID:22164221; 1 more
- CAALFM_C200870WA: null, haploid, large-scale survey, synthetic complete medium (SDC), 30 deg PMID:30377286
- ZCF20: null, haploid, large-scale survey, synthetic complete medium (SDC), 30 deg PMID:30377286; repressible, homozygous diploid, large-scale survey, under repressive conditions PMID:34764269
- NCR1: null, haploid, large-scale survey, synthetic complete medium (SDC), 30 deg PMID:30377286
- CAALFM_C702310CA: null, haploid, large-scale survey, synthetic complete medium (SDC), 30 deg PMID:30377286; null, heterozygous diploid, large-scale survey PMID:17604452
- THS1: null, heterozygous diploid, large-scale survey PMID:17604452
- CAALFM_CR05710CA (uncharacterized protein): null, haploid, large-scale survey, synthetic complete medium (SDC), 30 deg PMID:30377286
- SES1: null, heterozygous diploid, large-scale survey PMID:17604452
- CAALFM_C502810WA: null, haploid, large-scale survey, synthetic complete medium (SDC), 30 deg PMID:30377286
- TEP1: null, haploid, large-scale survey, synthetic complete medium (SDC), 30 deg PMID:30377286; null, heterozygous diploid, large-scale survey PMID:17604452; null, heterozygous diploid, classical genetics PMID:18708562
- MDS3: null, homozygous diploid, systematic mutation set PMID:14663094; null, homozygous diploid, systematic mutation set PMID:12524333
- FGR23: null, haploid, large-scale survey, synthetic complete medium (SDC), 30 deg PMID:30377286; null, homozygous diploid, classical genetics PMID:18765290; repressible, homozygous diploid, large-scale survey, under repressive conditions PMID:34764269
- CAALFM_C201820CA: null, heterozygous diploid, large-scale survey PMID:17604452
- CAALFM_CR02120CA (uncharacterized protein): repressible, homozygous diploid, large-scale survey, under repressive conditions PMID:34764269; null, haploid, large-scale survey, synthetic complete medium (SDC), 30 deg PMID:30377286; null, homozygous diploid, systematic mutation set PMID:20543849; 1 more
- ZSF1: null, homozygous diploid, systematic mutation set PMID:20543849; null, haploid, large-scale survey, synthetic complete medium (SDC), 30 deg PMID:30377286
- CAALFM_CR00810WA: repressible, homozygous diploid, large-scale survey, under repressive conditions PMID:34764269
- PDB1: null, haploid, large-scale survey, synthetic complete medium (SDC), 30 deg PMID:30377286
- C4_01720C_A: repressible, homozygous diploid, large-scale survey, under repressive conditions PMID:34764269
- MAC1: repressible, homozygous diploid, large-scale survey, under repressive conditions PMID:34764269; null, homozygous diploid, classical genetics PMID:15256562; null, haploid, large-scale survey, synthetic complete medium (SDC), 30 deg PMID:30377286
- CAALFM_C306940WA: null, haploid, large-scale survey, synthetic complete medium (SDC), 30 deg PMID:30377286
- HST6: null, haploid, large-scale survey, synthetic complete medium (SDC), 30 deg PMID:30377286; null, heterozygous diploid, large-scale survey PMID:17604452
- ZCF10 (Zcf10p): null, haploid, large-scale survey, synthetic complete medium (SDC), 30 deg PMID:30377286; null, homozygous diploid, classical genetics PMID:22073120; null, homozygous diploid, systematic mutation set PMID:15964282
- TRS20: null, heterozygous diploid, large-scale survey PMID:17604452
- GLO3: null, haploid, large-scale survey, synthetic complete medium (SDC), 30 deg PMID:30377286; null, homozygous diploid, systematic mutation set PMID:20543849; null, homozygous diploid, systematic mutation set PMID:14663094
- MSH3: null, haploid, large-scale survey, synthetic complete medium (SDC), 30 deg PMID:30377286
- RCT1: null, haploid, large-scale survey, synthetic complete medium (SDC), 30 deg PMID:30377286; repressible, homozygous diploid, large-scale survey, under repressive conditions PMID:34764269
- CAALFM_C110080WA: null, haploid, large-scale survey, synthetic complete medium (SDC), 30 deg PMID:30377286
- HXK1: null, homozygous diploid, classical genetics PMID:32612591; null, homozygous diploid, classical genetics PMID:11705974; null, homozygous diploid, classical genetics PMID:11298769; 2 more
- SHM1: null, haploid, large-scale survey, synthetic complete medium (SDC), 30 deg PMID:30377286; null, heterozygous diploid, large-scale survey PMID:17604452
- CAALFM_C104340CA: null, heterozygous diploid, large-scale survey PMID:17604452; null, haploid, large-scale survey, synthetic complete medium (SDC), 30 deg PMID:30377286
- CAALFM_CR07260CA: null, haploid, large-scale survey, synthetic complete medium (SDC), 30 deg PMID:30377286
- PGA37: null, homozygous diploid, classical genetics PMID:18765290; null, heterozygous diploid, large-scale survey PMID:17604452; null, haploid, large-scale survey, synthetic complete medium (SDC), 30 deg PMID:30377286
- MET3: null, heterozygous diploid, large-scale survey PMID:17604452; null, haploid, large-scale survey, synthetic complete medium (SDC), 30 deg PMID:30377286; null, homozygous diploid, classical genetics PMID:21414038
- VAM6: null, haploid, large-scale survey, synthetic complete medium (SDC), 30 deg PMID:30377286; null, homozygous diploid, systematic mutation set PMID:20543849; null, homozygous diploid, classical genetics PMID:34057669
- CAALFM_C704070CA: null, haploid, large-scale survey, synthetic complete medium (SDC), 30 deg PMID:30377286; null, homozygous diploid, classical genetics PMID:24610660
- CWH8: null, homozygous diploid, classical genetics PMID:40919816; null, heterozygous diploid, large-scale survey PMID:17604452
- SAM50: null, heterozygous diploid, large-scale survey PMID:17604452
- FGR6-1 (pseudo): null, heterozygous diploid, classical genetics, heterozygous transposon insertion PMID:12773383
- OYE2: null, haploid, large-scale survey, synthetic complete medium (SDC), 30 deg PMID:30377286
- CAALFM_C200690WA: null, heterozygous diploid, large-scale survey PMID:17604452; null, haploid, large-scale survey, synthetic complete medium (SDC), 30 deg PMID:30377286
- CAALFM_C300890CA: null, haploid, large-scale survey, synthetic complete medium (SDC), 30 deg PMID:30377286
- CAALFM_C306050CA (uncharacterized protein): null, haploid, large-scale survey, synthetic complete medium (SDC), 30 deg PMID:30377286
- CAALFM_C501430CA: null, heterozygous diploid, large-scale survey PMID:17604452
- CAALFM_C501540WA: null, heterozygous diploid, large-scale survey PMID:17604452
- CAALFM_CR01380WA: null, haploid, large-scale survey, synthetic complete medium (SDC), 30 deg PMID:30377286
- CAALFM_C209030WA: null, haploid, large-scale survey, synthetic complete medium (SDC), 30 deg PMID:30377286
- CAALFM_C201660CA: null, haploid, large-scale survey, synthetic complete medium (SDC), 30 deg PMID:30377286; null, heterozygous diploid, large-scale survey PMID:17604452
- SEC12: null, heterozygous diploid, large-scale survey PMID:17604452
- CAALFM_CR00380WA: null, heterozygous diploid, large-scale survey PMID:17604452; null, haploid, large-scale survey, synthetic complete medium (SDC), 30 deg PMID:30377286
- IRA2: null, haploid, large-scale survey, synthetic complete medium (SDC), 30 deg PMID:30377286; repressible, homozygous diploid, large-scale survey, under repressive conditions PMID:34764269; null, heterozygous diploid, large-scale survey PMID:17604452
- CAALFM_C404980WA: null, haploid, large-scale survey, synthetic complete medium (SDC), 30 deg PMID:30377286
- CAALFM_C105190CA: null, haploid, large-scale survey, synthetic complete medium (SDC), 30 deg PMID:30377286
- CAALFM_C500840WA: null, homozygous diploid, systematic mutation set PMID:20543849; null, haploid, large-scale survey, synthetic complete medium (SDC), 30 deg PMID:30377286
- SMP2: null, heterozygous diploid, large-scale survey PMID:17604452; null, haploid, large-scale survey, synthetic complete medium (SDC), 30 deg PMID:30377286
- PEX17: null, haploid, large-scale survey, synthetic complete medium (SDC), 30 deg PMID:30377286
- CAALFM_C501230CA: null, haploid, large-scale survey, synthetic complete medium (SDC), 30 deg PMID:30377286; null, heterozygous diploid, large-scale survey PMID:17604452
- SRB8 (Srb8p): null, haploid, large-scale survey, synthetic complete medium (SDC), 30 deg PMID:30377286
- CAALFM_C407160WA: null, haploid, large-scale survey, synthetic complete medium (SDC), 30 deg PMID:30377286
- ATO7: null, haploid, large-scale survey, synthetic complete medium (SDC), 30 deg PMID:30377286
- CAALFM_C305280CA: null, heterozygous diploid, large-scale survey PMID:17604452; null, haploid, large-scale survey, synthetic complete medium (SDC), 30 deg PMID:30377286
- SSQ1: repressible, homozygous diploid, large-scale survey, under repressive conditions PMID:34764269
- POL30: null, heterozygous diploid, large-scale survey PMID:17604452
- CAALFM_C110560CA (uncharacterized protein): repressible, homozygous diploid, large-scale survey, under repressive conditions PMID:34764269; null, haploid, large-scale survey, synthetic complete medium (SDC), 30 deg PMID:30377286; null, homozygous diploid, systematic mutation set PMID:20543849
- PXA1: null, haploid, large-scale survey, synthetic complete medium (SDC), 30 deg PMID:30377286; null, heterozygous diploid, large-scale survey PMID:17604452; repressible, homozygous diploid, large-scale survey, under repressive conditions PMID:34764269
- KRE30: null, heterozygous diploid, large-scale survey PMID:17604452
- CAALFM_C100190CA: null, haploid, large-scale survey, synthetic complete medium (SDC), 30 deg PMID:30377286
- IDP2: null, haploid, large-scale survey, synthetic complete medium (SDC), 30 deg PMID:30377286
- CAALFM_C307330WA: null, haploid, large-scale survey, synthetic complete medium (SDC), 30 deg PMID:30377286
- FCY24: null, haploid, large-scale survey, synthetic complete medium (SDC), 30 deg PMID:30377286; null, heterozygous diploid, large-scale survey PMID:17604452
- PTH1 (putative phosphatidate cytidylyltransferase): null, haploid, large-scale survey, synthetic complete medium (SDC), 30 deg PMID:30377286; null, heterozygous diploid, large-scale survey PMID:17604452
- CAALFM_C600400CA: null, haploid, large-scale survey, synthetic complete medium (SDC), 30 deg PMID:30377286
- CWH43: repressible, homozygous diploid, large-scale survey, under repressive conditions PMID:34764269; null, heterozygous diploid, large-scale survey PMID:17604452; null, haploid, large-scale survey, synthetic complete medium (SDC), 30 deg PMID:30377286
- IFA21: null, haploid, large-scale survey, synthetic complete medium (SDC), 30 deg PMID:30377286; null, homozygous diploid, systematic mutation set PMID:20543849; null, homozygous diploid, systematic mutation set PMID:14663094
- CAALFM_C703240WA: null, haploid, large-scale survey, synthetic complete medium (SDC), 30 deg PMID:30377286; null, heterozygous diploid, large-scale survey PMID:17604452
- CAALFM_C210720CA: null, homozygous diploid, systematic mutation set PMID:20543849; null, haploid, large-scale survey, synthetic complete medium (SDC), 30 deg PMID:30377286; null, heterozygous diploid, large-scale survey PMID:17604452; 1 more
- CAALFM_C208380CA: null, heterozygous diploid, large-scale survey PMID:17604452
- IRR1: null, heterozygous diploid, large-scale survey PMID:17604452
- CAALFM_C113260WA: null, haploid, large-scale survey, synthetic complete medium (SDC), 30 deg PMID:30377286
- CAALFM_C108140WA: null, heterozygous diploid, large-scale survey PMID:17604452
- CDC53: null, heterozygous diploid, large-scale survey PMID:17604452
- STT3: null, heterozygous diploid, large-scale survey PMID:17604452
- OPT5: null, haploid, large-scale survey, synthetic complete medium (SDC), 30 deg PMID:30377286; null, heterozygous diploid, large-scale survey PMID:17604452
- ATO5: null, haploid, large-scale survey, synthetic complete medium (SDC), 30 deg PMID:30377286; null, homozygous diploid, classical genetics PMID:26351284
- CAALFM_C107490CA: null, heterozygous diploid, large-scale survey PMID:17604452
- CAALFM_C601850WA: null, heterozygous diploid, large-scale survey PMID:17604452
- CAALFM_C102300WA: repressible, homozygous diploid, large-scale survey, under repressive conditions PMID:34764269; null, haploid, large-scale survey, synthetic complete medium (SDC), 30 deg PMID:30377286
- CAALFM_CR03670WA (uncharacterized protein): null, haploid, large-scale survey, synthetic complete medium (SDC), 30 deg PMID:30377286
- CAALFM_C105740CA: null, haploid, large-scale survey, synthetic complete medium (SDC), 30 deg PMID:30377286
- CAALFM_C703620CA: null, heterozygous diploid, large-scale survey PMID:17604452; null, haploid, large-scale survey, synthetic complete medium (SDC), 30 deg PMID:30377286; repressible, homozygous diploid, large-scale survey, under repressive conditions PMID:34764269
- MLH1: null, haploid, large-scale survey, synthetic complete medium (SDC), 30 deg PMID:30377286; null, heterozygous diploid, large-scale survey PMID:17604452
- RTG1: null, homozygous diploid, classical genetics PMID:23526879; null, haploid, large-scale survey, synthetic complete medium (SDC), 30 deg PMID:30377286
- CAALFM_CR01020CA: null, haploid, large-scale survey, synthetic complete medium (SDC), 30 deg PMID:30377286; null, homozygous diploid, systematic mutation set PMID:14663094
- CAALFM_C105670WA: null, homozygous diploid, systematic mutation set PMID:20543849; null, haploid, large-scale survey, synthetic complete medium (SDC), 30 deg PMID:30377286
- CAALFM_C201650WA: null, haploid, large-scale survey, synthetic complete medium (SDC), 30 deg PMID:30377286
- CAALFM_CR01720WA: null, haploid, large-scale survey, synthetic complete medium (SDC), 30 deg PMID:30377286
- HRR25: null, heterozygous diploid, large-scale survey PMID:17604452
- CAALFM_C504980WA: null, haploid, large-scale survey, synthetic complete medium (SDC), 30 deg PMID:30377286
- CAALFM_C301230CA: null, haploid, large-scale survey, synthetic complete medium (SDC), 30 deg PMID:30377286
- CAALFM_C202330WA: null, haploid, large-scale survey, synthetic complete medium (SDC), 30 deg PMID:30377286
- COX12: null, haploid, large-scale survey, synthetic complete medium (SDC), 30 deg PMID:30377286
- CAALFM_C300400CA: null, haploid, large-scale survey, synthetic complete medium (SDC), 30 deg PMID:30377286; null, heterozygous diploid, large-scale survey PMID:17604452
- INO2 (Ino2p): repressible, homozygous diploid, large-scale survey, under repressive conditions PMID:34764269
- CAALFM_C500400CA: null, haploid, large-scale survey, synthetic complete medium (SDC), 30 deg PMID:30377286; repressible, homozygous diploid, large-scale survey, under repressive conditions PMID:34764269; null, heterozygous diploid, large-scale survey PMID:17604452
- CAALFM_CR05560WA: null, heterozygous diploid, large-scale survey PMID:17604452
- TIF3: repressible, homozygous diploid, large-scale survey, under repressive conditions PMID:34764269; null, haploid, large-scale survey, synthetic complete medium (SDC), 30 deg PMID:30377286
- CAALFM_CR08680CA: null, heterozygous diploid, large-scale survey PMID:17604452; null, haploid, large-scale survey, synthetic complete medium (SDC), 30 deg PMID:30377286
- RPN1: null, heterozygous diploid, large-scale survey PMID:17604452
- CTN3: null, heterozygous diploid, classical genetics PMID:15219562; null, haploid, large-scale survey, synthetic complete medium (SDC), 30 deg PMID:30377286; null, homozygous diploid, classical genetics PMID:15219562; 1 more
- CAALFM_C700830CA: null, haploid, large-scale survey, synthetic complete medium (SDC), 30 deg PMID:30377286
- CAALFM_C302840WA: null, heterozygous diploid, large-scale survey PMID:17604452
- CAALFM_C111760CA: null, haploid, large-scale survey, synthetic complete medium (SDC), 30 deg PMID:30377286
- VPS53: null, heterozygous diploid, large-scale survey PMID:17604452; null, haploid, large-scale survey, synthetic complete medium (SDC), 30 deg PMID:30377286
- CAALFM_C700250CA: null, haploid, large-scale survey, synthetic complete medium (SDC), 30 deg PMID:30377286; null, heterozygous diploid, large-scale survey PMID:17604452
- MEX67: null, heterozygous diploid, large-scale survey PMID:17604452
- RPL20B: null, heterozygous diploid, large-scale survey PMID:17604452
- CHR1: null, heterozygous diploid, large-scale survey PMID:17604452; repressible, homozygous diploid, large-scale survey, under repressive conditions PMID:34764269
- RPM2: null, haploid, large-scale survey, synthetic complete medium (SDC), 30 deg PMID:30377286
- CAALFM_C208340CA: null, haploid, large-scale survey, synthetic complete medium (SDC), 30 deg PMID:30377286
- MPS1: null, heterozygous diploid, large-scale survey PMID:17604452
- CAALFM_C107840WA: null, haploid, large-scale survey, synthetic complete medium (SDC), 30 deg PMID:30377286
- NPR1: null, heterozygous diploid, large-scale survey PMID:17604452; null, homozygous diploid, systematic mutation set PMID:20543849; null, haploid, large-scale survey, synthetic complete medium (SDC), 30 deg PMID:30377286; 1 more
- LAG1: null, homozygous diploid, classical genetics PMID:22211636
- CAALFM_C305440CA: null, haploid, large-scale survey, synthetic complete medium (SDC), 30 deg PMID:30377286
- ANB1: null, heterozygous diploid, large-scale survey PMID:17604452
- CAALFM_C111890WA: null, haploid, large-scale survey, synthetic complete medium (SDC), 30 deg PMID:30377286
- HHT2: null, haploid, large-scale survey, synthetic complete medium (SDC), 30 deg PMID:30377286; null, heterozygous diploid, large-scale survey PMID:17604452
- CAALFM_C300590WA: null, haploid, large-scale survey, synthetic complete medium (SDC), 30 deg PMID:30377286
- CAALFM_C204090WA: null, haploid, large-scale survey, synthetic complete medium (SDC), 30 deg PMID:30377286
- ERG20: null, heterozygous diploid, large-scale survey PMID:17604452
- CAALFM_C602090CA: null, haploid, large-scale survey, synthetic complete medium (SDC), 30 deg PMID:30377286
- SPC97: null, heterozygous diploid, large-scale survey PMID:17604452
- CAALFM_C205580WA (uncharacterized protein): null, heterozygous diploid, large-scale survey PMID:17604452; null, haploid, large-scale survey, synthetic complete medium (SDC), 30 deg PMID:30377286
- NPL6: null, heterozygous diploid, large-scale survey PMID:17604452
- RPN8: null, heterozygous diploid, large-scale survey PMID:17604452
- CAALFM_C702160WA (uncharacterized protein): null, haploid, large-scale survey, synthetic complete medium (SDC), 30 deg PMID:30377286
- CAALFM_C501880CA: null, haploid, large-scale survey, synthetic complete medium (SDC), 30 deg PMID:30377286
- ZCF18: null, homozygous diploid, classical genetics PMID:22073120; null, haploid, large-scale survey, synthetic complete medium (SDC), 30 deg PMID:30377286; null, homozygous diploid, systematic mutation set PMID:15964282
- CAALFM_CR09390CA: null, haploid, large-scale survey, synthetic complete medium (SDC), 30 deg PMID:30377286
- EXO70: null, heterozygous diploid, large-scale survey PMID:17604452; null, haploid, large-scale survey, synthetic complete medium (SDC), 30 deg PMID:30377286
- LEU5: null, heterozygous diploid, large-scale survey PMID:17604452
- CAALFM_C112070CA: null, homozygous diploid, systematic mutation set PMID:20543849; null, haploid, large-scale survey, synthetic complete medium (SDC), 30 deg PMID:30377286
- PGA58: null, haploid, large-scale survey, synthetic complete medium (SDC), 30 deg PMID:30377286
- ARL3: null, haploid, large-scale survey, synthetic complete medium (SDC), 30 deg PMID:30377286; repressible, homozygous diploid, large-scale survey, under repressive conditions PMID:34764269; null, homozygous diploid, classical genetics PMID:28192532; 2 more
- CAALFM_C109240CA: null, homozygous diploid, systematic mutation set PMID:20543849; null, heterozygous diploid, large-scale survey PMID:17604452; null, haploid, large-scale survey, synthetic complete medium (SDC), 30 deg PMID:30377286
- SNG3: null, heterozygous diploid, large-scale survey PMID:17604452; null, haploid, large-scale survey, synthetic complete medium (SDC), 30 deg PMID:30377286
- HMG1: null, heterozygous diploid, large-scale survey PMID:17604452
- CHA1: null, heterozygous diploid, large-scale survey PMID:17604452; null, heterozygous diploid, classical genetics, heterozygous transposon insertion PMID:12773383; null, haploid, large-scale survey, synthetic complete medium (SDC), 30 deg PMID:30377286
- CAALFM_C107510WA: null, heterozygous diploid, large-scale survey PMID:17604452; repressible, homozygous diploid, large-scale survey, under repressive conditions PMID:34764269; null, haploid, large-scale survey, synthetic complete medium (SDC), 30 deg PMID:30377286
- ALG9: null, haploid, large-scale survey, synthetic complete medium (SDC), 30 deg PMID:30377286
- YMX6: null, haploid, large-scale survey, synthetic complete medium (SDC), 30 deg PMID:30377286; null, heterozygous diploid, large-scale survey PMID:17604452
- CAALFM_C110840CA: null, haploid, large-scale survey, synthetic complete medium (SDC), 30 deg PMID:30377286
- ECS1: null, haploid, large-scale survey, synthetic complete medium (SDC), 30 deg PMID:30377286
- SCP1: null, haploid, large-scale survey, synthetic complete medium (SDC), 30 deg PMID:30377286
- CAALFM_C201800WA: null, haploid, large-scale survey, synthetic complete medium (SDC), 30 deg PMID:30377286
- CRP1: null, heterozygous diploid, classical genetics PMID:10940034; null, homozygous diploid, systematic mutation set PMID:14663094; null, heterozygous diploid, large-scale survey PMID:17604452; 4 more
